Term: spondyloperipheral dysplasia
Species: Homo sapiens
Database: DISEASES (Jensen lab), knowledge channel; confidence from 1 to 5
Description: An osteochondrodysplasia characterized by platyspondyly, brachydactyly type E changes, bilateral short ulnae, and mild short stature that has material basis in heterozygous mutation in the COL2A1 gene on chromosome 12q13.11.
Identifier: DOID:0112195
Synonyms: familial spondyloepiphyseal dysplasia; spondyloperipheral dysplasia, short ulna; spondyloperipheral dysplasia-short ulna syndrome; spondyloperipheral dysplasia with short ulna
Parent terms: is a autosomal dominant disease; is a osteochondrodysplasia

Genes annotated directly (1):
- COL2A1 (collagen type II alpha 1 chain): confidence 5, MedlinePlus
